keratoconjunctivitis sicca
Mus musculus, Mouse Genome Informatics, Mammalian Phenotype annotations of single-gene genotypes

inflammation of the cornea and conjuctiva caused by eye dryness which, in turn, is caused by either decreased tear production or increased tear film evaporation

Identifier: MP:0013466
Synonyms: dry eye syndrome; keratitis sicca
Parent terms: is a keratoconjunctivitis

Genes whose perturbation gives this phenotype (5):
- Chd7 (chromodomain helicase DNA binding protein 7): Chd7<Whi>/Chd7<+> PMID:16207732; Chd7<Flo>/Chd7<+> PMID:16207732
- Crsl: Crsl/Crsl<+> PMID:16207732
- Ctnnb1 (catenin beta 1): Ctnnb1<tm1(Nfkbia)Rsu>/Ctnnb1<+> PMID:11585809
- Lmna (lamin A): Lmna<tm1.1Otin>/Lmna<tm1.1Otin> PMID:29703891
- Nrtn (neurturin): Nrtn<tm1Jmi>/Nrtn<tm1Jmi> PMID:14507865
